Organism: Homo sapiens
Source: Enrichr library Rummagene signatures
Set type: gene sets mined from supplementary tables of open-access papers
Resource: https://rummagene.com/

Labelled up (1488):
DLX4, IFNLR1, CEBPA, GBP3, ZNF490, ST3GAL3, F8A2, SMAD6, C1QTNF1, CFAP45, CDH24, S1PR4, GPR146, KIF26B, ELAVL1, SERINC5, REC8, SLC22A23, CREB3, NOVA2, METAP1D, RNF122, LSMEM1, CEP295NL, CTDP1,
DNMT3B, RCE1, ABI3BP, ALG1L2, CCDC125, PITX2, MAP3K5, RFLNB, DDTL, MC1R, PRORP, KYAT1, WDR37, DENND6B, CRB2, EIPR1, EPHA5, HPS6, IRS1, SLC71A1, UQCR11, MEF2A, NOS1AP, POLDIP3, PIWIL4,
SLC38A7, FRAT1, MNMIP1, GSTM1, PADI3, RPS6KA5, ARHGAP6, ABCF2, SNED1, BRD2, ITGAX, R3HCC1, ARMH4, DUOX2, TFEB, DOK4, TENM2, GOLGA7B, ARHGAP4, BMERB1, SH3TC2, ZNF787, RRAS2, TBCE, RTN2,
MSMO1, MYH10, ZBTB42, ZNF250, MEX3A, TRMT2B, HOXB13, SLC9A8, SLCO3A1, LRIG3, CDC42BPB, TMEM234, PDZK1, BNIPL, DLG2, SULT1A3, RPP25L, CPED1, TMEM109, NCKAP5, ZNF428, ARPC1B, ACSL5, CEP250, KLHL30,
INPP5F, GCAT, RIMBP3C, ZNF274, CRADD, ZC3H12B, RALGDS, SMIM13, ABCB1, GFI1B, MUL1, MPHOSPH6, CTNS, GDF11, KLHL21, HARBI1, WNT2B, ANXA8, SERINC4, POLR2J, RGS9BP, CHL1, PADI1, NOSTRIN, RHBDL2,
HAUS7, KIF16B, EDRF1, ABCA4, PPP2R2B, FSCN3, MAP1A, AMIGO1, CCDC57, ARHGAP23, HOXD3, MDGA1, PMEPA1, GPR37, SEC11C, ERBB4, LRMDA, CCDC180, IL11RA, KRT9, LHFPL6, TIRAP, RSPH3, OSR2, DZANK1,
PYURF, PIF1, NEURL1, DRC3, CKMT1B, MAOB, ANGEL1, ELN, CIAO3, ADI1, MYO7B, CEACAM19, SH3RF3, NRG1, MLLT11, METTL17, SYCE2, NDUFC2-KCTD14, ULBP3, KCNU1, ZDHHC14, ETNK2, LRRC8E, ERG, DENND1B,
GSTCD, USP28, ZNF136, HMCN1, SOCS2, CCNQ, DLX3, P2RY6, CYP11A1, PRR7, GGT3P, SRA1, GPN2, ST6GAL1, MALL, SEMA3G, ZNF395, CCDC71L, SORL1, AFAP1L2, ALDOA, TSPO, LBX2, IFIT1, SOX7,
MYO18A, PDGFRA, COMP, PLCG2, KRABD3, DISP2, SH2D6, NUDT13, CPEB1, USP43, IL10RB, CXCL16, TLCD3A, HYAL3, SLC22A1, TLE3, METTL2B, IGFBP1, HFE, LGR6, TOMM34, TRIM62, SACK1B, DISP1, VRK3,
FSD1, BIRC5, SLC6A7, TSPAN14, GPRC5D, LGI3, IRAK1BP1, TOX, LAGE3, AXDND1, MAK16, TSPAN18, PGBD5, ETFB, GBA2, MEOX1, TMEM143, MUC5B, USP46, AGK, RNF212, CASP9, MMP24, ANKRD39, ZNF484,
CDHR4, ZNF268, SCAPER, TARS3, PSPN, ITGA2, KATNA1, PDCD2, ZNF722, PRPF18, SULT1A1, METTL2A, ANO9, TRPM3, KLC4, NUTM2F, TOM1, PYCR3, BDH1, ATP6V1E2, TRIAP1, KIAA1549L, FAM156B, NALF1, ZNF117,
SUMO3, S100A5, SLC35E4, SP100, TMEM121, SLC29A4, AMPD3, THAP3, VWF, TMEM18, SPTBN5, ATG9B, GPR3, SHFL, TK2, PRSS12, NPHP3, GIPR, SNURF, MEIS3P1, PIR, SH3PXD2B, SLC52A3, EDAR, TTC4,
PRIMPOL, DRC9, METTL27, OR1F2P, ABCF2-H2BK1, ITGA10, COL27A1, TAFA4, TMEM80, PCGF3, B3GAT3, SACK1G, COPS8, RNF157, ZFYVE1, ST6GALNAC6, MUTYH, KLHDC7B, ALOX12B, CTAGE1, FBXL22, STK35, PLXNB3, ACAD10, TNXA,
TAF3, CLCN4, ZKSCAN3, GLP2R, DDT, MINDY4, CTAGE8, NCAPH, PCP2, TAX1BP3, ITPA, DYSF, TPCN2, KCNMB3, TALDO1, GGTLC2, RPH3AL, CENPE, CLCN6, VEGFB, ZNF169, CD19, PHTF1, DNAH3, CT45A8,
GNMT, DRGX, ADGRG2, BORCS6, TACC2, ZNF219, ZNF575, ZSWIM3, SLC12A1, YTHDC1, MEIS3, MAN2B1, ATF7IP2, WFDC3, RALGPS1, GARRE1, TMEM102, IMPG2, POLR2J3, TJP1, SEMA3A, P4HTM, GEMIN7, CYB561, ADAMTS6,
HAVCR1, TEAD3, AQP7B, MKKS, POU5F2, CCDC61, TLE2, SACK1E, DPM2, ZNF506, MATR3, SSC4D, RGL3, GTF2IRD2B, HOXB7, SNX22, SLC35A4, ATG7, DNAH8, TNFSF14, SNX15, ATP8B3, KCND3, ZNF735, TOM1L2,
LAPTM5, SLC12A3, IFI27L2, GSR, ZFP41, ZFP14, PSPC1, SVBP, JAKMIP3, GPLD1, IFFO1, CDK7, LDLRAD4, NFX1, H2BC11, NTSR1, SH3TC1, MICA, FIG4, TRAPPC5, MARCHF9, COL13A1, GNB1L, NOP14, NMNAT1,
EMILIN2, CSNK1G2, FGD1, AKT3, MICB, ZFYVE26, PLD6, PELI3, ZNF880, IL17RA, KAT8, TBC1D10A, RINL, SDCCAG8, POLR1G, DNASE1, METTL21A, NUTM2G, LYG1, DHRS7, ASL, P2RX7, MAF1, CT45A10, CSPG5,
PEX19, MCRS1, HSPBP1, CTAGE4, TRIM16, ZNF716, CAMK1, FAAP100, PHYH, CYB5D1, ARHGAP28, MMP9, SPATA24, KAT14, SUGCT, ZNF112, TRPV3, MAST3, MRPS25, BORCS5, SPATS2L, CEACAM16, RBKS, POLR2J2, ANO4,
CELF5, ST3GAL1, PARP3, CRB3, IFI27, IFI27L1, DNAAF10, MASP1, TMC8, KCNJ18, GM2A, TLE6, EPB41L4A, GPR19, VSIR, RRAGA, GNG7, SMTN, LRSAM1, DISC1, TFAP2E, ASAP2, EMG1, STING1, SARM1,
TBC1D17, EIF2B2, SMUG1, ABCG1, TCF7L1, PALM2AKAP2, CRYBG2, UCN2, PTPRH, MYT1L, GDF9, NOL4L, VIT, TREX2, DPYD, MYH3, GGTLC3, SEMA6C, HTRA1, TENM3, CAMSAP3, PPP1R3E, ZSCAN12, MSI1, CSK,
ZNF284, APOB, APC2, GBP2, EPHX2, TRABD, CDH12, FAM53A, WDR59, COL6A2, TST, ZNF473, EZH2, SELENOO, MIPOL1, HES1, STX2, ZC3H12C, TSLIG1, GKAP1, NAA10, GPR37L1, STK36, MED11, ADGRG6,
FAM161A, LRRC37A2, FLVCR2, TMEM134, ZNF410, EPB41L1, ACER3, TMEM79, FAM174B, PRRC2A, PLOD2, SLX4IP, GANC, TRADD, RALGAPA2, ARMC7, ROBO4, MYO1A, GCFC2, GALNS, FAM114A2, SUV39H1, AMH, RABEPK, FOXE1,
CRLF3, PLEKHG5, ZFP37, ARHGAP39, STC1, CYB561A3, GIPC3, GSTK1, ODAD4, SLC25A28, FUCA2, AK7, LIPH, POU5F1B, NR4A3, TMC6, GGTLC1, SORCS1, LEKR1, MIMS2, IQCN, AREG, CLCNKA, LYRM4, NLE1,
DES, MPV17, PELP1, LMF1, PTPRD, TGFB2, TNRC6C, ST3GAL2, CLCC1, CRYBG3, P4HA3, FBLN2, ZCWPW1, GABRB3, KLHDC9, GPHRB, TUBD1, DRC12, GRAMD4, TACR1, DNAJC19, PRKG1, COL5A1, LIPT2, PISD,
TMPPE, NDUFC2, AQP7, MLLT6, IRAK2, SLCO1B1, LSMEM2, TMEM38A, KLRG1, HOXA9, ABHD11, KIAA1614, PLCH2, RUNX1, CFAP58, RAB5C, CUZD1, ABCB9, ATXN7, DEPDC5, AKNA, DGKE, NUDT16L1, FOXD2, PILRB,
ACSF3, GRHPR, HDAC11, PINX1, STIMATE, DCAKD, KCNJ12, LYPD5, CLDN7, CERK, SYNRG, KCTD11, ZXDB, TMEM255B, GATA6, THTPA, NOVA1, SIX4, ELK1, FGFBP3, CIBAR1, PPP1R9A, ARHGAP31, NLGN3, VWA1,
CFAP43, DMAC2, LTBP2, GRM1, F8A3, DIPK1A, ESPNL, TRIM3, IBA57, PLEKHO1, PNKD, LRRC2, AMMECR1, CARNS1, VRK2, GRIP2, MYCLP1, SUSD6, TTN, PTRHD1, CAMK2A, ZNF286A, GGT2P, CSMD3, MARVELD2,
POGLUT3, KNDC1, GTF2H5, FAM161B, SAMTOR, FAM156A, UNC5B, TENT5B, DRC10, UCN, CT45A9, ERCC5, PHF1, SNAPC1, NTAN1, PTPN9, INPP5E, MAP1LC3A, ZG16B, STRBP, ZNF679, GBP1, STARD10, OXSM, SLC27A6,
ORAI3, SMAD9, SEMA6A, ALG10B, LRP8, KIF9, ARL3, ATP11C, AP2A2, OCA2, SLC27A1, MRNIP, TADA1, MELTF, FHDC1, SGK2, CEP89, CASZ1, SYNC, IQSEC2, FOXB1, TTC21A, INA, CT45A1, RYR1,
SHB, ARHGEF3, BCKDK, HIRA, GNPDA2, ADGRG5, ANKS6, LMTK3, LAT2, SLC12A5, CSF1R, LTB4R, KCNH4, ADAMTS4, ZDHHC11, CEACAM21, CT45A2, CPQ, PEX11G, ZFR2, GNA11, TJP2, GBA1, TKFC, ERMAP,
WNT11, SDHAF1, RPAP3, STMN3, EEF1AKMT3, SELPLG, MDC1, COL5A3, TBL2, HTRA3, DDX19A, NCCRP1, CES3, RHBDF2, ACVR1, RPS17, C4BPA, LHX4, STAG3, TRIM46, TMPRSS3, IL6, MAB21L4, MARCHF1, AQP7P3,
TANK, PABPC1L, GMEB1, DENND2C, TMEM242, ACACA, BICRA, TRMT6, OLFM2, STAG1, KIF27, DHX34, UBXN11, FHL1, ZNF726, ZNF23, TRIB3, TAF15, ZFPM1, PKN3, FOXP4, IFFO2, WDR20, LTK, STK39,
GSK3A, TNFRSF10D, NOL12, PCLO, NUTM2E, RHEBL1, EIF4EBP2, SULT1A4, CTAGE6, KCNK3, MYLIP, PDE4C, SULT1A2, SETD4, FGF12, TERT, ING1, THEM5, AMZ1, FRMD4B, GPRC5C, ALG12, DHRS1, BEAN1, CKMT1A,
FRMD4A, FBXO6, BMF, ZC3H11B, RNF6, MRPL45, CADPS2, ELMOD3, SQOR, NLRC5, IFT22, MYCL, EMC4, TMC7, TRIM7, GFOD1, RAD51, BAIAP2L2, SLC45A4, EXOSC5, PIK3C2G, BBS12, PCDH7, CT45A5, IPO13,
CIITA, RBM19, TTLL6, ZSCAN22, FGFRL1, SYN1, GRPR, ZNF821, GFI1, RBFA, SHOC1, HNF4A, FFAR2, MROH7, MAFK, ZBED6, ZKSCAN7, PPIL6, SLC16A6, FGF22, LRRC73, NECTIN2, RILPL1, TMEM14A, ALDH16A1,
PAPPA2, BSCL2, CRTC1, VPS33B, ALG1, RORC, CALML4, KIF24, RAB40C, TMEM200B, IGSF9B, DECR1, ARID5A, PFKFB1, CFAP44, PFN2, POU5F1, CELF2, SLCO1B3, IGSF1, PET100, ORAI2, F8A1, ISL1, NKD2,
SRBD1, ERAP1, RPP14, IFT20, CNGB1, COX14, ARHGEF6, TMEM184A, ZNF852, CLIP4, CHD5, SACK1A, SP140, NHEJ1, MBP, CXXC4, ANO7, FHAD1, AKAP12, LYPD8, TSLIG3A, PFKFB3, FAM86B2, NTN1, INPP5A,
CASP14, ANXA8L1, SPINDOC, TRPM2, ATG16L2, RASA4, RNF207, LRRC1, RPS6KB1, CCNB2, TMEM97, DHRS13, COMMD5, UPK1B, PRX, BARD1, TSEN2, MON1A, TOLLIP, SYNM, KLC3, NKX3-2, TNFRSF10A, ZNF286B, PPFIBP2,
MAPK8, EPB41L5, CLMN, USP45, KALRN, FAM120C, CROCC2, RPS6KA2, METTL25, AVIL, PLD4, COQ10B, LRRC15, ATP6V0A2, MAK, TUBGCP5, LTO1, XYLB, NUMBL, PHYHIP, LRRC14, PLEKHG1, RASSF5, INHBA, AGPAT3,
FIZ1, VAV1, RPP25, STEAP3, GCDH, MAP3K15, THEM4, GZF1, PLB1, KIF2C, CCHCR1, CNPY4, INAFM2, GTF2IRD2, PRRT3, SEC13, BBOF1, MED12L, FMNL3, GDPGP1, TTC9, MCC, BRF2, KIAA0753, CTAGE9,
FXYD3, SDHAF2, CECR2, PXMP2, SIRT5, ISM2, SIRT6, COG8, AATF, HOGA1, TSPYL4, BBS1, PHF21B, SPEG, AMACR, LRRC37A3, YPEL2, TMEM53, XDH, PRADC1, ZNF444, PRDM15, INPP4A, SRD5A3, MSH3,
ADAM28, PHLDB3, MAFB, USF3, ARHGEF39, ZNF771, LOX, CTU1, MCAT, RAB36, ADAM33, ANK1, ACSBG2, NUTM2A, DMRTA2, GALNT16, TRPV1, ZBTB18, AGFG2, NRK, TRIM16L, CLCNKB, NPTXR, RAB40A, SSC5D,
VKORC1, LRRC75A, ACYP1, ZNF728, PPM1N, SFXN5, ZNF90, TMEM192, BMP2, CFAP70, CXCR4, ZSCAN26, DOCK11, PLCB2, BRD3OS, PTPN18, PAQR6, GALK1, PPM1J, IPO11, PLEKHG3, SP140L, ZNF221, PLA2G6, SNRPN,
CIC, DYRK2, PMEL, TM4SF19, PEX12, GGNBP2, STX5, DENND2B, MDFI, NUCB2, FBXO17, EFNA3, ATG5, ASZ1, PPP1R3B, MIA2, PXYLP1, TSC2, IL11, LRRC37B, HEXIM2, KGD4, TMEM51, TAF4, NFKBIE,
ACOT11, ZNF732, BLVRA, RAB40B, DYNLL2, SPEF2, MEIOB, MTG1, PEX11B, CCDC157, SMIM24, CYB5D2, KLHL25, PARS2, SESN3, ABLIM3, PGF, BRSK1, HSD17B1, CNKSR1, NUFIP1, PDAP1, DNM3, HEBP2, SLCO1C1,
PEG10, SLC25A25, ARL13B, ROBO3, DDX39A, ING4, PLXNB1, CHDH, LRRC37A, CTSV, EEF2KMT, KDM8, SLIT2, NUBP1, MUC1, PPP2R2C, RNF24, TNS4, OR1F1, SCUBE1, SOX11, EGR2, GSN, GATD3, C1QL4,
CDKL1, DCP1B, CCDC33, NALCN, KCNIP2, INTS5, LIG1, COQ7, STRA6, SIVA1, SLC25A12, TMEM132B, MRPS17, FIGN, B3GNT3, ZC3H11A, ADCY2, TMPRSS9, PKIB, CACNA1G, NRG2, LRRC27, HSD17B7, NHLH1, SLC25A19,
PLAT, SECTM1, ADPRM, POLR2F, ZXDA, NME6, PODNL1, FBXW9, TTYH3, PTK6, DBNDD2, LAMA2, DTX2, CTSL, COL4A3, HEATR4, SPRYD4, CT45A7, EPS15L1, NHLRC4, P2RY2, SMIM7, RORB, NPAS1, CATSPERG,
TLCD3B, AIFM2, PRKCG, CGNL1, TMEM175, TWIST2, LVRN, MORN1, PTER, CLBA1, ZNF585A, F8, ULBP2, RIMBP3, MYH8, OGFOD3, PDZK1P1, TAP2, ZNF831, UPRT, CT45A6, RUNX3, STARD9, RABIF, DNAAF4,
TMEM39B, CA11, CPTP, MICALL1, AP5Z1, ARHGAP11A, LRP2BP, CAB39L, CABLES2, TCF4, DDX51, RAPGEFL1, GATA2, RND3, MT4, CCDC28A, ZNF708, S100A3, CACNA1B, COPS7B, MST1R, YJU2B, NVL, WARS1, MAST4,
ZNF511, TNC, SLC22A5, DNAL4, AXIN2, ZNF486, IGFN1, AMD1, ANAPC10, GET4, DSCAML1, KCNIP3, CACNA1D, SHPK, AP5S1, TNK2, ZC3H6, MEIS3P2, ITGA2B, SLCO1B7, ZNF595, HOXD10, VMA12, CLDND2, UPP1,
CCDC136, ZNF467, NPRL3, ULBP1, RFX1, CTCFL, TNFRSF14, GPHRA, DGLUCY, YWHAE, PDP1, TRIML2, TOGARAM2, NKX2-1, VEGFC, ZKSCAN4, NDRG4, LHPP, PDLIM2, ACRBP, RAB40AL, CMYA5, LRRN4, SS18L1, SLC15A4,
ABHD14A, LIN52, DPM3, TP73, ANKRD23, SPDYE4, CT45A3, ATXN7L1, ZNF718, ASPG, MOCS3, SAMHD1, TIAM2, CHRNB4, DUOX1, SCLT1, MSH5, LRP1, SYNGAP1, ZNF180, KRT15, ENTPD5, ZDHHC4, NT5DC3, RP2,
PITX1, BNIP3L, ZNF585B, CENPO, EEF1AKMT4, SULT2B1, CCDC88C, LYPLA2, APBB1, GSTM5, ABCA7, NINL, SAMD10, FGD3, ANKMY1, TMEM45B, FXN, PTDSS2, ZNF689, TCP10L, SIK1, RPS18, ZP3, INTS3, CENPN,
ARMC2, RBM20, ZNF341, FBXO34, SPRED1, TGFA, COX6B1, EFEMP2, CNFN, NUTM2D, LONRF2, MARCHF10, RASA4B, BLOC1S2, GPR151, IFIT1B, HHIPL2, OSGIN1, CAPN5, SLC9A5, SAMD9L, MBD3, DBNL, MYOM3, DCTN2,
ZDHHC21, MATCAP1, PXN, FAM86B1, MTMR7, DCTPP1, TADA2A, LSM4, ZSWIM5, FBLIM1, GRK1, UBL4A, SPOCK1, PAMR1, KCND1, SKOR1, CTAGE15, IL1R1, NKAIN4, TMEM106A, GATA1, TNS2, SEC14L4, RRS1, GRIN3A,
BOLA1, EFNA5, KCTD19, PBX1, TRANK1, SLITRK5, RABEP2, COL17A1, USP38, ZDHHC11B, CHMP6, SLC5A10, GLIS2, TNXB, SPTBN4, SLC25A53, RIMBP3B, COX16, TRAM2, ALG10, NAIF1, NUTM2B, POLD4, ILKAP, FLYWCH1,
SIK3, LYPD6B, DUSP22, ALOX12, GGT1, SELENOH, CENPP, PRSS56, CCDC186, KRT86, ADAP1, CFAP251, PIGZ, ARHGEF40, UBE2J2, TCHP, ITGB8, MTRES1, CD226, NECTIN1, ATP7B, WDR31, ZSWIM7, ERCC6L, FAM174A,
CSF1, BMPR2, TNFRSF10C, CLPTM1, VMAC, VIPR2, SUFU, TNFRSF10B, VAMP1, C2CD4C, DNAJA3, WBP4, SLC9A7

Gene list: PMC10314926-41420 2023 1521 MOESM11 ESM.xlsx-up SW1990-SH Vs SW1990-NC-Unnamed 7
Study: PMC10314926
